Organism: Homo sapiens
Source: Probes & Drugs

Targets (5):
- PIK3CG (phosphatidylinositol-4,5-bisphosphate 3-kinase catalytic subunit gamma): cellular pActivity 6.98
- PIK3CB (phosphatidylinositol-4,5-bisphosphate 3-kinase catalytic subunit beta): biochemical pActivity 7.23
- PIK3CD (phosphatidylinositol-4,5-bisphosphate 3-kinase catalytic subunit delta): biochemical pActivity 7.06
- PIK3CA (phosphatidylinositol-4,5-bisphosphate 3-kinase catalytic subunit alpha): inhibitor; biochemical pActivity 9.1
- PIK3R1 (phosphoinositide-3-kinase regulatory subunit 1): biochemical pActivity 7.06

Compound: HS-173
